Disease: Biliary Intraepithelial Neoplasia
Species: Homo sapiens
Database: DisGeNET, all sources
UMLS: C0586358
Class: Disease or Syndrome

Score below 0.1, mostly text-mined (14):
KRAS, ERBB2, GNAS, MUC5AC, FBN2, H2AX, HES1, PDX1, SMAD4, ABCB4, TP53, BECN1, ZC3H12A, PSC
